Organism: Homo sapiens
Source: Human Phenotype Ontology gene annotations

Genes with this phenotype in their diseases (1):
- FLVCR1 (FLVCR choline and heme transporter 1): posterior column ataxia-retinitis pigmentosa syndrome (OMIM:609033)

Phenotype: Hyperintensity of MRI T2 signal of the spinal cord
A region of high intensity (brightness) observed upon magnetic resonance imaging (MRI) scans of the spinal cord.
Identifier: HP:0040272
Parent terms: is a Abnormal spinal cord morphology
